GO term: catalytic complex
Species: Aspergillus nidulans FGSC A4
Database: Gene Ontology annotations
Description: A protein complex which is capable of catalytic activity.
Identifier: GO:1902494
Synonyms: enzyme complex
Parent terms: is a protein-containing complex
Child terms with annotated genes: phosphopyruvate hydratase complex (1); histone deacetylase complex (28); telomerase holoenzyme complex (2); fatty acid synthase complex (10); proteasome core complex (15); anthranilate synthase complex (1); carbamoyl-phosphate synthase complex (2); 3-isopropylmalate dehydratase complex (1); phenylalanine-tRNA ligase complex (2); sulfite reductase complex (NADPH) (2); beta-galactosidase complex (2); endopeptidase Clp complex (1); aminoacyl-tRNA synthetase multienzyme complex (5); glutamate-cysteine ligase complex (2); dynein complex (6); glutamyl-tRNA(Gln) amidotransferase complex (3); Elg1 RFC-like complex (4); box H/ACA snoRNP complex (7); SUMO activating enzyme complex (1); ribonuclease H2 complex (3); DNA helicase complex (2); elongator holoenzyme complex (6); urease complex (1); tricarboxylic acid cycle heteromeric enzyme complex (7); proton-transporting ATP synthase complex (19); cytochrome complex (16); catalytic step 1 spliceosome (6); catalytic step 2 spliceosome (43); phosphopantothenoylcysteine decarboxylase complex (2); glucosidase complex (2); ornithine carbamoyltransferase inhibitor complex (1); phosphatase complex (16); glutaminase complex (1); ATPase complex (55); methylcrotonoyl-CoA carboxylase complex (1); endonuclease complex (19); exoribonuclease complex (16); GTPase complex (8); peptidase complex (66); CoA-synthesizing protein complex (1); oxidoreductase complex (64); transferase complex (347); DNA repair complex (4)
Aspect: cellular component
Further genes annotated only to more specific terms: 702
Evidence codes: IEA electronic annotation

Genes annotated directly (1):
- ANIA_07030 (phosphatidylinositol-3-phosphate-binding protein BEM1): part of, IEA
